Organism: Sus scrofa
Source: Gene Ontology annotations
Aspect: molecular function
Evidence codes: IEA electronic annotation

Genes annotated directly (1):
- CYP2U1 (cytochrome P450 family 2 subfamily U member 1): enables, IEA

GO term: arachidonate omega-hydroxylase activity
Catalysis of the reaction: (5Z,8Z,11Z,14Z)-eicosatetraenoate + O2 + reduced [NADPH--hemoprotein reductase] = 20-hydroxy-(5Z,8Z,11Z,14Z)-eicosatetraenoate + H+ + H2O + oxidized [NADPH--hemoprotein reductase]. (5Z,8Z,11Z,14Z)-icosatetraenoic acid is also known as arachidonic acid is also and 20-hydroxy-(5Z,8Z,11Z,14Z)-eicosatetraenoate as 20-HETE.
Identifier: GO:0052869
Synonyms: arachidonic acid omega-hydroxylase activity; arachidonic acid:oxygen 1-oxidoreductase activity
Parent terms: is a oxidoreductase activity, acting on paired donors, with incorporation or reduction of molecular oxygen, reduced flavin or flavoprotein as one donor, and incorporation of one atom of oxygen
